Organism: Homo sapiens
Source: Comparative Toxicogenomics Database

Marker or mechanism genes (32):
- SLC6A3 (solute carrier family 6 member 3): PMID 27219321
- COMT (catechol-O-methyltransferase): PMID 10395222
- TACR1 (tachykinin receptor 1): PMID 19204064
- TACR3 (tachykinin receptor 3): PMID 18422838
- GABRG2 (gamma-aminobutyric acid type A receptor subunit gamma2): PMID 22253714
- SLC6A4 (solute carrier family 6 member 4): PMID 15520362, 17000009
- CCKAR (cholecystokinin A receptor): PMID 9922984
- LHB (luteinizing hormone subunit beta): PMID 8590623
- OPRM1 (opioid receptor mu 1): PMID 12815747
- FSHB (follicle stimulating hormone subunit beta): PMID 8590623
- NPY2R (neuropeptide Y receptor Y2): PMID 18828811
- CYP2E1 (cytochrome P450 family 2 subfamily E member 1): PMID 20843640
- PDE4B (phosphodiesterase 4B): PMID 18438686
- SNCA (synuclein alpha): PMID 18055133
- GPHN (gephyrin): PMID 22253714
- ADH1B (alcohol dehydrogenase 1B (class I), beta polypeptide): PMID 16404797, 17590986, 21168396
- CHRNA5 (cholinergic receptor nicotinic alpha 5 subunit): PMID 18414406
- GATA4 (GATA binding protein 4): PMID 20585342
- CHRNA3 (cholinergic receptor nicotinic alpha 3 subunit): PMID 18414406
- NPY (neuropeptide Y): PMID 17572454
- GABRA2 (gamma-aminobutyric acid type A receptor subunit alpha2): PMID 22253714
- GABBR1 (gamma-aminobutyric acid type B receptor subunit 1): PMID 22253714
- SHBG (sex hormone binding globulin): PMID 8590623
- TBX19 (T-box transcription factor 19): PMID 18438686
- TF (transferrin): PMID 11000917, 21792595
- TAS2R16 (taste 2 receptor member 16): PMID 16385453, 17250611
- ADH1C (alcohol dehydrogenase 1C (class I), gamma polypeptide): PMID 16404797
- ALDH2 (aldehyde dehydrogenase 2 family member): PMID 16404797, 17590986
- PDYN (prodynorphin): PMID 17559549, 18923396
- CDK20 (cyclin dependent kinase 20): PMID 18438686
- TAS2R38 (taste 2 receptor member 38): PMID 17250611
- GGT1 (gamma-glutamyltransferase 1): PMID 12747453

Therapeutic target genes (1):
- GHSR (growth hormone secretagogue receptor): PMID 23977009

Disease: Alcoholism
Identifier: MESH:D000437
